Gene list: sgk1
Species: Homo sapiens
Database: Harmonizome dataset GeneRIF Biological Term Annotations
Description: serum/glucocorticoid regulated kinase 1. This gene encodes a serine/threonine protein kinase that plays an important role in cellular stress response. This kinase activates certain potassium, sodium, and chloride channels, suggesting an involvement in the regulation of processes such as cell survival, neuronal excitability, and renal sodium excretion. High levels of expression of this gene may contribute to conditions such as hypertension and diabetic nephropathy. Several alternatively spliced transcript variants encoding different isoforms have been noted for this gene. [provided by RefSeq, Jan 2009] (NCBI Entrez Gene Database, 6446)
Set type: biological term
Association: gene-biological term associations from literature-supported statements describing functions of genes
Measurement: association by literature curation

Genes (64):
AKT1, ANXA7, AR, BSND, CCN2, CFTR, CHUK, CRTC2, CUL1, EGFR, FBXW7, FN1, FOXO3, GRIN2A, GRIN2B, IGF1, IL2, KCND3, KCNIP2, KCNJ1, MAP2K1, MAP2K2, MAPK1, MAPK3, MAPKAP1,
MDM2, MTOR, NCSTN, NDRG1, NDRG2, NEDD4L, NHERF2, NOTCH1, NR3C1, ORAI1, PIK3CA, PIN1, PMM2, PPARG, RAF1, RICTOR, SCNN1A, SCNN1B, SGK1, SGK2, SGK3, SLC12A3, SLC1A2, SLC1A3, SLC1A6,
SLC1A7, SLC2A1, SLC2A4, SLC38A3, SLC5A1, SLC6A8, SLC9A3, TGFB1, TP53, TSC22D3, VCL, WNK1, WNK3, WNK4
